Gene list: cldn4
Species: Homo sapiens
Database: Harmonizome dataset GeneRIF Biological Term Annotations
Description: claudin 4. The protein encoded by this intronless gene belongs to the claudin family. Claudins are integral membrane proteins that are components of the epithelial cell tight junctions, which regulate movement of solutes and ions through the paracellular space. This protein is a high-affinity receptor for Clostridium perfringens enterotoxin (CPE) and may play a role in internal organ development and function during pre- and postnatal life. This gene is deleted in Williams-Beuren syndrome, a neurodevelopmental disorder affecting multiple systems. [provided by RefSeq, Sep 2013] (NCBI Entrez Gene Database, 1364)
Set type: biological term
Association: gene-biological term associations from literature-supported statements describing functions of genes
Measurement: association by literature curation

Genes (9):
- CDH1 (cadherin 1)
- CGN (cingulin)
- CLDN14 (claudin 14)
- CLDN3 (claudin 3)
- CLDN4 (claudin 4)
- CLDN8 (claudin 8)
- JUND (JunD proto-oncogene, AP-1 transcription factor subunit)
- KLK10 (kallikrein related peptidase 10)
- SP1 (Sp1 transcription factor)
